Organism: Aspergillus nidulans FGSC A4
Source: Gene Ontology annotations
Aspect: biological process
Evidence codes: IBA biological aspect of ancestor; IEA electronic annotation

Genes annotated directly (2):
- ANIA_02440 (ribose-5-phosphate isomerase RKI1): involved in, IBA
- ANIA_07995 (ribokinase): involved in, IEA

GO term: D-ribose metabolic process
The chemical reactions and pathways involving D-ribose (ribo-pentose). As beta-D-ribofuranose, D-ribose forms the glycose group of all ribonucleosides, ribonucleotides and ribonucleic acids, and also of ribose phosphates, various glycosides, some coenzymes and some forms of vitamin B12.
Identifier: GO:0006014
Synonyms: D-ribose metabolism
Parent terms: is a pentose metabolic process
Child terms with annotated genes: D-ribose catabolic process (1)
